# PMC10130049-41419 2023 5769 MOESM8 ESM.xlsx-Sheet1-siT Up

Organism: Homo sapiens
Source: Enrichr library Rummagene signatures
Set type: gene sets mined from supplementary tables of open-access papers
Resource: https://rummagene.com/

Labelled up (44):
- ABCC3 (ATP binding cassette subfamily C member 3)
- ACOT1 (acyl-CoA thioesterase 1)
- ACOT2 (acyl-CoA thioesterase 2)
- ADAMTS14 (ADAM metallopeptidase with thrombospondin type 1 motif 14)
- ADGRL3 (adhesion G protein-coupled receptor L3)
- ARHGEF37 (Rho guanine nucleotide exchange factor 37)
- ASB2 (ankyrin repeat and SOCS box containing 2)
- BACH2 (BACH transcriptional regulator 2)
- CALHM3 (calcium homeostasis modulator 3)
- CLDN2 (claudin 2)
- COL5A1 (collagen type V alpha 1 chain)
- COL6A3 (collagen type VI alpha 3 chain)
- CSF1R (colony stimulating factor 1 receptor)
- ELAPOR1 (endosome-lysosome associated apoptosis and autophagy regulator 1)
- FSIP2 (fibrous sheath interacting protein 2)
- GASK1B (golgi associated kinase 1B)
- GPR68 (G protein-coupled receptor 68)
- INSYN2A (inhibitory synaptic factor 2A)
- KCNK2 (potassium two pore domain channel subfamily K member 2)
- MALL (mal, T cell differentiation protein like)
- MMP11 (matrix metallopeptidase 11)
- NDP (norrin cystine knot growth factor NDP)
- NRG2 (neuregulin 2)
- PAPPA (pappalysin 1)
- PLXDC1 (plexin domain containing 1)
- PRSS1 (serine protease 1)
- PRSS2 (serine protease 2)
- PRSS3 (serine protease 3)
- PRSS3P2 (PRSS3 pseudogene 2)
- PTGFRN (prostaglandin F2 receptor inhibitor)
- PTPRU (protein tyrosine phosphatase receptor type U)
- SAMD9L (sterile alpha motif domain containing 9 like)
- SCN1B (sodium voltage-gated channel beta subunit 1)
- SHROOM2 (shroom family member 2)
- SLC45A1 (solute carrier family 45 member 1)
- SNCG (synuclein gamma)
- SYT2 (synaptotagmin 2)
- THBS2 (thrombospondin 2)
- TIMP4 (TIMP metallopeptidase inhibitor 4)
- TLR6 (toll like receptor 6)
- TMEM229B (transmembrane protein 229B)
- TNFSF10 (TNF superfamily member 10)
- TTLL1 (TTL family tubulin polyglutamylase complex subunit L1)
- VAT1L (vesicle amine transport 1 like)

Study: PMC10130049
